Organism: Xenopus laevis
Source: Alliance of Genome Resources disease annotations
Evidence codes: IEA electronic annotation

Associated genes (2):
- gata1.L (GATA binding protein 1 L homeolog): implicated via orthology, IEA based on GATA1 (Hsa)
- gata1.S (GATA binding protein 1 S homeolog): implicated via orthology, IEA based on GATA1 (Hsa)

Disease: X-linked dyserythropoietic anemia
An anemia characterized by early-onset anemia and bone marrow erythroid hypoplasia with variable neutropenia that has material basis in hemizygous splice-site mutation in the GATA1 gene on chromosome Xp11.23. This mutaion impairs expression of the long isoform of GATA1 but expression of a short form is seen.
Identifier: DOID:0112156
Synonyms: XLANP; X-linked anemia with/without neutropenia and/or platelet abnormalities; X-linked anemia with or without neutropenia and/or platelet abnormalities; X-linked dyserythropoietic anemia with abnormal platelets and neutropenia
Parent terms: is a X-linked recessive disease; is a neutropenia; is a blood platelet disease; is a anemia
